Recurrent axon collateral
Homo sapiens, Enrichr library Jensen COMPARTMENTS

Set type: proteins located in a subcellular compartment
Resource: http://compartments.jensenlab.org/

Genes (17):
CALB1, PVALB, GRM4, GRM2, GRM5, SLC17A5, MARCHF7, NPY, GRM7, ARPP21, GRM8, GRM1, OPN4, AP5B1, DRD2, GRM3, SLC32A1
